central nervous system vasculogenesis
Rattus norvegicus, Gene Ontology annotations

The differentiation of endothelial cells from progenitor cells during blood vessel development, and the de novo formation of blood vessels and tubes in the central nervous system. The capillary endothelial cells in the brain are specialized to form the blood-brain barrier.

Identifier: GO:0022009
Parent terms: is a vasculogenesis
Aspect: biological process
Evidence codes: ISO sequence orthology

Genes annotated directly (5):
- Wnt7a (Wnt family member 7A): acts upstream of or within, ISO
- Eng (endoglin): involved in, ISO
- Wnt7b (Wnt family member 7B): acts upstream of or within, ISO
- Rtn4 (reticulon 4): involved in, ISO
- Ctnnb1 (catenin beta 1): acts upstream of or within, ISO
